CHLOROPYRAMINE
Homo sapiens, Probes & Drugs

Targets (19):
- ADRA2A (adrenoceptor alpha 2A): biochemical pActivity 4.91
- CYP1A2 (cytochrome P450 family 1 subfamily A member 2): biochemical pActivity 4.9
- DRD1 (dopamine receptor D1): biochemical pActivity 5.65
- KDM4E (lysine demethylase 4E): biochemical pActivity 4.45
- PTK2 (protein tyrosine kinase 2): biochemical pActivity 6.24
- SLC6A3 (solute carrier family 6 member 3): biochemical pActivity 6.68
- OPRM1 (opioid receptor mu 1): biochemical pActivity 5.28
- SLC6A2 (solute carrier family 6 member 2): biochemical pActivity 4.71
- ADRA1A (adrenoceptor alpha 1A): cellular pActivity 5.19
- TSHR (thyroid stimulating hormone receptor): biochemical pActivity 4.8
- CHRM1 (cholinergic receptor muscarinic 1): cellular pActivity 5.64
- CYP2C19 (cytochrome P450 family 2 subfamily C member 19): biochemical pActivity 5.2
- HRH1 (histamine receptor H1): antagonist
- FFP: biochemical pActivity 5.3
- KCNH2 (potassium voltage-gated channel subfamily H member 2): biochemical pActivity 6.27
- CHRM2 (cholinergic receptor muscarinic 2): biochemical pActivity 5.54
- CYP2D6 (cytochrome P450 family 2 subfamily D member 6 (gene/pseudogene)): biochemical pActivity 7.7
- DRD3 (dopamine receptor D3): biochemical pActivity 5.87
- SLC6A4 (solute carrier family 6 member 4): biochemical pActivity 7.7
